Organism: Homo sapiens
Source: Harmonizome dataset HMDB Metabolites of Enzymes
Set type: metabolite
Association: protein-metabolite associations by manual literature curation
Measurement: association by literature curation

Genes (34):
APOA1, APOA4, APOA5, APOB, APOC3, APOE, CD36, CEL, CES1, CETP, CPT1A, CPT1B, CPT2, DGAT1, DGAT2, LIPA, LIPC, LIPE, LIPF, LIPG, LPL, MGLL, MOGAT1, MOGAT2, MOGAT3,
MTTP, P4HB, PLB1, PNLIP, PNLIPRP1, PNLIPRP2, PNPLA3, PNPLA4, SLC27A1

Gene list: TG(18:3(6Z,9Z,12Z)/22:4(7Z,10Z,13Z,16Z)/20:4(8Z,11Z,14Z,17Z))
Link: http://www.hmdb.ca/metabolites/HMDB53148
